# Mesangial sclerosis diffuse

Organism: Homo sapiens
Source: Enrichr library Rare Diseases AutoRIF Gene Lists
Set type: genes associated with a disease
Resource: https://amp.pharm.mssm.edu/geneshot/

Genes (78):
- CTNS (cystinosin, lysosomal cystine transporter)
- PDCD1 (programmed cell death 1)
- FASLG (Fas ligand)
- RIOX2 (ribosomal oxygenase 2)
- COL4A3 (collagen type IV alpha 3 chain)
- TYR (tyrosinase)
- COL4A4 (collagen type IV alpha 4 chain)
- AFP (alpha fetoprotein)
- NPHS2 (NPHS2 stomatin family member, podocin)
- CYP26A1 (cytochrome P450 family 26 subfamily A member 1)
- PIK3C2A (phosphatidylinositol-4-phosphate 3-kinase catalytic subunit type 2 alpha)
- PDSS2 (decaprenyl diphosphate synthase subunit 2)
- FAS (Fas cell surface death receptor)
- ZHX2 (zinc fingers and homeoboxes 2)
- PCNA (proliferating cell nuclear antigen)
- CD2AP (CD2 associated protein)
- C3 (complement C3)
- BRAF (B-Raf proto-oncogene, serine/threonine kinase)
- VEGFA (vascular endothelial growth factor A)
- RARA (retinoic acid receptor alpha)
- PKD1 (polycystin 1, transient receptor potential channel interacting)
- MGA (MAX dimerization protein MGA)
- SCEL (sciellin)
- ALK (ALK receptor tyrosine kinase)
- TG (thyroglobulin)
- PAX2 (paired box 2)
- TAT (tyrosine aminotransferase)
- PTPRO (protein tyrosine phosphatase receptor type O)
- COL4A5 (collagen type IV alpha 5 chain)
- LAMB2 (laminin subunit beta 2)
- TJP1 (tight junction protein 1)
- SERPINE1 (serpin family E member 1)
- ALB (albumin)
- SRC (SRC proto-oncogene, non-receptor tyrosine kinase)
- IQGAP1 (IQ motif containing GTPase activating protein 1)
- ITGA3 (integrin subunit alpha 3)
- SYNPO (synaptopodin)
- LMX1B (LIM homeobox transcription factor 1 beta)
- TGFB1 (transforming growth factor beta 1)
- MELK (maternal embryonic leucine zipper kinase)
- DGKE (diacylglycerol kinase epsilon)
- PTX3 (pentraxin 3)
- COX10 (cytochrome c oxidase assembly factor heme A:farnesyltransferase COX10)
- CD34 (CD34 molecule)
- PDGFA (platelet derived growth factor subunit A)
- GAN (gigaxonin)
- CD274 (CD274 molecule)
- BCR (BCR activator of RhoGEF and GTPase)
- CDKN1A (cyclin dependent kinase inhibitor 1A)
- GAL (galanin and GMAP prepropeptide)
- TNF (tumor necrosis factor)
- ACTN4 (actinin alpha 4)
- PKD2 (polycystin 2, transient receptor potential cation channel)
- REN (renin)
- CD14 (CD14 molecule)
- CGN (cingulin)
- EGFR (epidermal growth factor receptor)
- ILK (integrin linked kinase)
- NPHS1 (NPHS1 adhesion molecule, nephrin)
- SULF1 (sulfatase 1)
- ACE (angiotensin I converting enzyme)
- ARC (activity regulated cytoskeleton associated protein)
- PLCE1 (phospholipase C epsilon 1)
- INS (insulin)
- TEC (tec protein tyrosine kinase)
- RAN (RAN, member RAS oncogene family)
- MKI67 (marker of proliferation Ki-67)
- HNF1A (HNF1 homeobox A)
- LGALS3 (galectin 3)
- BAX (BCL2 associated X, apoptosis regulator)
- TOP2A (DNA topoisomerase II alpha)
- COL5A1 (collagen type V alpha 1 chain)
- MPO (myeloperoxidase)
- PTS (6-pyruvoyltetrahydropterin synthase)
- CYP26B1 (cytochrome P450 family 26 subfamily B member 1)
- POLE (DNA polymerase epsilon, catalytic subunit)
- WT1 (WT1 transcription factor)
- CAST (calpastatin)
